# MBL2 (mannose binding lectin 2) (part 4 of 4)

Organism: Homo sapiens
Source: TFLink, small- and large-scale evidence

Targets, continued:
SLC25A14, SLC25A15, SLC25A16, SLC25A17, SLC25A18, SLC25A19, SLC25A20, SLC25A21, SLC25A22, SLC25A23, SLC25A24, SLC25A25, SLC25A26, SLC25A27, SLC25A29, SLC25A3, SLC25A30, SLC25A32, SLC25A33, SLC25A35, SLC25A36, SLC25A37, SLC25A39, SLC25A4, SLC25A40,
SLC25A42, SLC25A44, SLC25A45, SLC25A46, SLC25A48, SLC25A5, SLC25A51, SLC25A53, SLC25A6, SLC26A11, SLC26A2, SLC26A3, SLC26A5, SLC26A6, SLC26A7, SLC27A1, SLC27A2, SLC27A3, SLC27A4, SLC27A5, SLC27A6, SLC29A1, SLC29A2, SLC29A3, SLC2A1,
SLC2A10, SLC2A11, SLC2A13, SLC2A4, SLC2A4RG, SLC2A5, SLC2A6, SLC2A8, SLC2A9, SLC30A1, SLC30A10, SLC30A2, SLC30A3, SLC30A4, SLC30A5, SLC30A6, SLC30A7, SLC30A9, SLC31A1, SLC31A2, SLC32A1, SLC33A1, SLC33A2, SLC34A2, SLC35A1,
SLC35A3, SLC35A4, SLC35A5, SLC35B1, SLC35B2, SLC35B3, SLC35B4, SLC35C1, SLC35D1, SLC35D2, SLC35D3, SLC35D4, SLC35E1, SLC35E2A, SLC35E2B, SLC35E3, SLC35E4, SLC35F1, SLC35F2, SLC35F3, SLC35F5, SLC35F6, SLC35G1, SLC35G2, SLC35H1,
SLC36A1, SLC36A4, SLC37A1, SLC37A2, SLC37A3, SLC38A1, SLC38A10, SLC38A11, SLC38A12, SLC38A2, SLC38A3, SLC38A6, SLC38A7, SLC38A9, SLC39A1, SLC39A10, SLC39A11, SLC39A13, SLC39A14, SLC39A3, SLC39A6, SLC39A7, SLC39A8, SLC39A9, SLC3A1,
SLC3A2, SLC40A1, SLC41A1, SLC41A2, SLC41A3, SLC43A1, SLC43A2, SLC43A3, SLC44A1, SLC44A2, SLC44A3, SLC44A4, SLC45A3, SLC45A4, SLC46A1, SLC46A2, SLC46A3, SLC47A1, SLC48A1, SLC49A4, SLC4A10, SLC4A11, SLC4A1AP, SLC4A2, SLC4A3,
SLC4A4, SLC4A5, SLC4A7, SLC4A8, SLC50A1, SLC51A, SLC52A2, SLC52A3, SLC5A1, SLC5A3, SLC5A6, SLC60A1, SLC60A2, SLC61A1, SLC66A1, SLC66A1LP, SLC66A2, SLC66A3, SLC67A1, SLC67A2, SLC68A1, SLC6A1, SLC6A11, SLC6A12, SLC6A15,
SLC6A17, SLC6A19, SLC6A2, SLC6A20, SLC6A4, SLC6A6, SLC6A8, SLC6A9, SLC71A1, SLC71A2, SLC71A3P, SLC75A1, SLC7A1, SLC7A11, SLC7A2, SLC7A5, SLC7A6OS, SLC7A7, SLC7A8, SLC8A1, SLC8A2, SLC8A3, SLC8B1, SLC9A1, SLC9A2,
SLC9A3, SLC9A4, SLC9A5, SLC9A6, SLC9A7, SLC9A8, SLC9B1, SLC9B2, SLC9D1, SLCO2A1, SLCO3A1, SLCO4A1, SLCO5A1, SLF1, SLF2, SLFN11, SLFN13, SLFN5, SLIRP, SLIT1, SLITRK6, SLK, SLMAP, SLPI, SLTM,
SLU7, SLX4, SLX4IP, SLX9, SMAD1, SMAD2, SMAD3, SMAD4, SMAD5, SMAD6, SMAD7, SMAD9, SMAGP, SMAP1, SMAP2, SMARCA1, SMARCA2, SMARCA4, SMARCA5, SMARCAD1, SMARCAL1, SMARCB1, SMARCC1, SMARCC2, SMARCD1,
SMARCD2, SMARCD3, SMARCE1, SMC1A, SMC1B, SMC2, SMC3, SMC4, SMC5, SMC6, SMCHD1, SMCO4, SMCR8, SMDT1, SMG1, SMG5, SMG6, SMG7, SMG8, SMG9, SMIM1, SMIM10L1, SMIM10L2A, SMIM10L2B, SMIM12,
SMIM13, SMIM14, SMIM15, SMIM19, SMIM20, SMIM24, SMIM26, SMIM28, SMIM29, SMIM30, SMIM31, SMIM32, SMIM5, SMIM7, SMIM8, SMKR1, SMN1, SMNDC1, SMO, SMOC1, SMOC2, SMOX, SMPD1, SMPD2, SMPD3,
SMPD4, SMPDL3B, SMS, SMTNL2, SMU1, SMUG1, SMURF1, SMURF2, SMYD2, SMYD3, SMYD4, SMYD5, SNAI1, SNAI2, SNAI3, SNAP23, SNAP25, SNAP29, SNAP47, SNAP91, SNAPC1, SNAPC2, SNAPC3, SNAPC4, SNAPC5,
SNAPIN, SNCA, SNCB, SNCG, SND1, SNED1, SNF8, SNIP1, SNN, SNPH, SNRK, SNRNP200, SNRNP25, SNRNP27, SNRNP35, SNRNP40, SNRNP48, SNRNP70, SNRPA, SNRPA1, SNRPB, SNRPB2, SNRPC, SNRPD1, SNRPD2,
SNRPD3, SNRPE, SNRPF, SNRPG, SNRPN, SNTA1, SNTB1, SNTB2, SNU13, SNUPN, SNURF, SNW1, SNX1, SNX10, SNX11, SNX12, SNX13, SNX14, SNX15, SNX16, SNX17, SNX18, SNX19, SNX2, SNX21,
SNX22, SNX24, SNX25, SNX27, SNX29, SNX3, SNX30, SNX31, SNX32, SNX33, SNX4, SNX5, SNX6, SNX7, SNX8, SNX9, SOAT1, SOBP, SOCS1, SOCS2, SOCS3, SOCS4, SOCS5, SOCS6, SOCS7,
SOD1, SOD2, SOD3, SOHLH2, SON, SORBS1, SORBS2, SORBS3, SORCS2, SORD, SORL1, SORT1, SOS1, SOS2, SOWAHA, SOWAHB, SOWAHC, SOX1, SOX11, SOX12, SOX13, SOX2, SOX21, SOX5, SOX6,
SOX7, SOX9, SP1, SP110, SP2, SP3, SP4, SP5, SP6, SP7, SP8, SPA17, SPACA5, SPACA6, SPACA9, SPAG1, SPAG16, SPAG17, SPAG4, SPAG5, SPAG7, SPAG8, SPAG9, SPAM1, SPARCL1,
SPART, SPAST, SPATA1, SPATA13, SPATA17, SPATA2, SPATA20, SPATA24, SPATA32, SPATA33, SPATA4, SPATA6L, SPATA7, SPATS2, SPATS2L, SPC24, SPC25, SPCS1, SPCS2, SPCS3, SPDEF, SPDL1, SPDYA, SPECC1, SPECC1L,
SPEF1, SPEF2, SPEG, SPEN, SPESP1, SPG11, SPG21, SPG7, SPHK1, SPHK2, SPICE1, SPIDR, SPIN1, SPIN2B, SPIN3, SPIN4, SPINDOC, SPINK2, SPINK8, SPINK9, SPINT1, SPINT2, SPINT3, SPIRE1, SPMAP2,
SPMAP2L, SPMIP10, SPMIP4, SPMIP6, SPNS1, SPNS3, SPOCD1, SPOCK1, SPOCK2, SPOCK3, SPON2, SPOP, SPOPL, SPOUT1, SPPL2A, SPPL2B, SPPL3, SPRED1, SPRED2, SPRED3, SPRING, SPRR2D, SPRTN, SPRY1, SPRY2,
SPRY3, SPRY4, SPRYD3, SPRYD4, SPRYD7, SPSB1, SPSB2, SPSB3, SPTAN1, SPTB, SPTBN1, SPTBN4, SPTLC1, SPTLC2, SPTSSB, SPTY2D1, SPX, SQLE, SQSTM1, SRA1, SRBD1, SRC, SRCAP, SRCIN1, SRD5A1,
SRD5A3, SREBF1, SREBF2, SREK1, SREK1IP1, SRF, SRFBP1, SRGAP1, SRGAP2, SRGAP3, SRI, SRM, SRP14, SRP19, SRP54, SRP68, SRP72, SRP9, SRPK1, SRPK2, SRPRA, SRPRB, SRR, SRRD, SRRM1,
SRRM2, SRRM3, SRRM4, SRRM5, SRRT, SRSF1, SRSF10, SRSF11, SRSF12, SRSF2, SRSF3, SRSF4, SRSF5, SRSF6, SRSF7, SRSF8, SRSF9, SRXN1, SS18, SS18L1, SS18L2, SSB, SSBP1, SSBP2, SSBP3,
SSBP4, SSC4D, SSH1, SSH2, SSH3, SSNA1, SSPN, SSPOP, SSR1, SSR2, SSR3, SSR4, SSRP1, SSTR1, SSTR5, SSU72, SSX2IP, ST13, ST14, ST18, ST20, ST3GAL1, ST3GAL2, ST3GAL3, ST3GAL4,
ST3GAL5, ST3GAL6, ST6GAL1, ST6GAL2, ST6GALNAC1, ST6GALNAC2, ST6GALNAC3, ST6GALNAC4, ST6GALNAC5, ST6GALNAC6, ST7, ST7L, ST8SIA1, ST8SIA2, ST8SIA3, ST8SIA6, STAB2, STAG1, STAG2, STAG3, STAM, STAM2, STAMBP, STAP1, STAP2,
STARD10, STARD13, STARD3, STARD3NL, STARD4, STARD5, STARD6, STARD7, STARD8, STARD9, STAT1, STAT2, STAT3, STAT5A, STAT6, STAU1, STAU2, STC1, STC2, STEAP1, STEAP1B, STEAP2, STEAP3, STEAP4, STEEP1,
STIL, STIM1, STIM2, STIMATE, STIMATE-MUSTN1, STING1, STIP1, STK10, STK11, STK11IP, STK16, STK17A, STK17B, STK24, STK25, STK26, STK3, STK31, STK32A, STK32B, STK32C, STK33, STK35, STK36, STK38,
STK38L, STK39, STK4, STK40, STKLD1, STMN1, STMN3, STMND1, STMP1, STN1, STOM, STOML1, STOML2, STON1, STON2, STOX1, STOX2, STPG1, STPG2, STRADA, STRADB, STRAP, STRBP, STRIP1, STRIP2,
STRN, STRN3, STRN4, STT3A, STT3B, STUB1, STUM, STX10, STX11, STX12, STX16, STX16-NPEPL1, STX17, STX18, STX19, STX1A, STX1B, STX2, STX3, STX4, STX6, STX8, STXBP1, STXBP2, STXBP3,
STXBP4, STXBP5, STXBP5L, STXBP6, STYK1, STYX, STYXL1, SUB1, SUCLA2, SUCLG1, SUCLG2, SUCO, SUDS3, SUFU, SUGCT, SUGP1, SUGP2, SUGT1, SULF1, SULF2, SULT1A1, SULT2B1, SULT4A1, SULT6B1, SUMF1,
SUMF2, SUMO1, SUMO2, SUMO3, SUN1, SUN2, SUN3, SUN5, SUOX, SUPT16H, SUPT20H, SUPT3H, SUPT4H1, SUPT5H, SUPT6H, SUPT7L, SUPV3L1, SURF1, SURF2, SURF4, SUSD1, SUSD4, SUSD5, SUSD6, SUV39H1,
SUV39H2, SUZ12, SV2B, SV2C, SVIL, SVIP, SVOP, SVOPL, SWAP70, SWI5, SWSAP1, SWT1, SYAP1, SYBU, SYCE1L, SYCE2, SYCE3, SYCP2, SYCP2L, SYDE2, SYF2, SYK, SYMPK, SYN1, SYN2,
SYN3, SYNC, SYNCRIP, SYNDIG1, SYNE1, SYNE2, SYNE4, SYNGAP1, SYNGR1, SYNGR2, SYNGR3, SYNGR4, SYNJ1, SYNJ2, SYNJ2BP, SYNJ2BP-COX16, SYNM, SYNPO2, SYNPR, SYNRG, SYP, SYPL1, SYS1, SYS1-DBNDD2, SYT1,
SYT11, SYT12, SYT13, SYT14, SYT15, SYT16, SYT17, SYT3, SYT4, SYT5, SYT6, SYT7, SYT8, SYT9, SYTL1, SYTL2, SYTL4, SYTL5, SYVN1, SZRD1, SZT2, TAAR1, TAAR5, TAB1, TAB2,
TAB3, TAC1, TACC1, TACC2, TACC3, TACO1, TACR1, TACR2, TACSTD2, TADA1, TADA2B, TADA3, TAF1, TAF10, TAF11, TAF12, TAF13, TAF15, TAF1A, TAF1B, TAF1C, TAF1D, TAF2, TAF3, TAF4,
TAF5, TAF5L, TAF6, TAF6L, TAF7, TAF8, TAF9, TAFA1, TAFA2, TAFA4, TAFA5, TAFAZZIN, TAGLN2, TAGLN3, TAL2, TALDO1, TAMALIN, TAMM41, TANC1, TANC2, TANGO2, TANGO6, TANK, TAOK1, TAOK2,
TAOK3, TAP1, TAP2, TAPBP, TAPBPL, TAPT1, TARBP2, TARDBP, TARM1, TARS1, TARS2, TARS3, TAS1R1, TAS2R14, TASL, TASOR, TASOR2, TASP1, TATDN1, TATDN2, TATDN3, TAX1BP1, TAX1BP3, TBC1D1, TBC1D10A,
TBC1D10B, TBC1D12, TBC1D13, TBC1D14, TBC1D15, TBC1D16, TBC1D17, TBC1D19, TBC1D2, TBC1D20, TBC1D22A, TBC1D22B, TBC1D23, TBC1D24, TBC1D25, TBC1D28, TBC1D2B, TBC1D30, TBC1D31, TBC1D32, TBC1D4, TBC1D5, TBC1D7, TBC1D8, TBC1D8B,
TBC1D9, TBC1D9B, TBCB, TBCC, TBCCD1, TBCD, TBCE, TBCEL, TBCK, TBK1, TBKBP1, TBL1X, TBL1XR1, TBL1Y, TBL2, TBL3, TBP, TBPL1, TBR1, TBX1, TBX18, TBX2, TBX21, TBX3, TBX6,
TBXA2R, TBXAS1, TBXT, TC2N, TCAF1, TCAF2C, TCAIM, TCEA1, TCEA2, TCEA3, TCEAL8, TCEANC, TCEANC2, TCERG1, TCERG1L, TCF12, TCF24, TCF25, TCF3, TCF7, TCF7L1, TCF7L2, TCFL5, TCHP, TCIRG1,
TCN2, TCOF1, TCP1, TCP11L1, TCP11L2, TCTA, TCTN1, TCTN2, TCTN3, TDG, TDH, TDP1, TDP2, TDRD1, TDRD10, TDRD12, TDRD3, TDRD5, TDRD7, TDRKH, TEAD1, TEAD3, TEAD4, TEC, TECPR1,
TECPR2, TECR, TEDC1, TEF, TEFM, TEKT4, TELO2, TEN1, TENM3, TENM4, TENT2, TENT4A, TENT4B, TENT5A, TENT5B, TEPSIN, TERF1, TERF2, TERF2IP, TERT, TES, TESC, TESK1, TESK2, TESMIN,
TET1, TET2, TEX10, TEX14, TEX19, TEX2, TEX22, TEX26, TEX261, TEX264, TEX29, TEX30, TEX36, TEX38, TEX48, TEX9, TFAM, TFAP2A, TFAP2B, TFAP2C, TFAP2E, TFAP4, TFB1M, TFB2M, TFCP2,
TFCP2L1, TFDP1, TFDP2, TFE3, TFEB, TFF1, TFF3, TFG, TFIP11, TFPI, TFPT, TFR2, TFRC, TG, TGDS, TGFA, TGFB1, TGFB1I1, TGFB2, TGFBI, TGFBR1, TGFBR2, TGFBR3, TGFBR3L, TGFBRAP1,
TGIF1, TGIF2, TGM2, TGOLN2, TGS1, THADA, THAP1, THAP10, THAP11, THAP12, THAP2, THAP3, THAP4, THAP5, THAP6, THAP7, THAP8, THAP9, THBS1, THBS2, THBS3, THBS4, THEM4, THEM6, THEMIS,
THG1L, THNSL1, THOC1, THOC2, THOC3, THOC5, THOC7, THOP1, THRA, THRAP3, THRB, THRSP, THSD4, THTPA, THUMPD1, THUMPD2, THUMPD3, THY1, THYN1, TIA1, TIAL1, TIAM1, TIAM2, TICAM1, TICAM2,
TICRR, TIFA, TIGAR, TIGD1, TIGD2, TIGD3, TIGD4, TIGD5, TIGD6, TIGD7, TIMCC, TIMM10, TIMM10B, TIMM13, TIMM17A, TIMM21, TIMM22, TIMM23, TIMM23B, TIMM29, TIMM44, TIMM50, TIMM8A, TIMM8B, TIMM9,
TIMMDC1, TIMP2, TIMP3, TINAGL1, TINF2, TIPARP, TIPE2, TIPE3, TIPIN, TIPRL, TIRAP, TJAP1, TJP1, TJP2, TJP3, TK1, TK2, TKFC, TKT, TLCD1, TLCD2, TLCD3A, TLCD3B, TLCD4, TLCD4-RWDD3,
TLCD5, TLDC2, TLE1, TLE2, TLE3, TLE4, TLE5, TLE6, TLK1, TLK2, TLL1, TLL2, TLN1, TLN2, TLNRD1, TLR1, TLR10, TLR3, TLR4, TLR5, TLR6, TLX1, TM2D1, TM2D2, TM2D3,
TM4SF1, TM6SF1, TM6SF2, TM7SF2, TM7SF3, TM9SF1, TM9SF2, TM9SF3, TM9SF4, TMA16, TMA7, TMBIM1, TMBIM4, TMBIM6, TMC1, TMC4, TMC5, TMC6, TMC7, TMC8, TMCC1, TMCC2, TMCC3, TMCO1, TMCO4,
TMCO6, TMED1, TMED10, TMED2, TMED3, TMED4, TMED5, TMED6, TMED7, TMED8, TMED9, TMEFF2, TMEM100, TMEM101, TMEM102, TMEM105, TMEM106B, TMEM106C, TMEM107, TMEM108, TMEM109, TMEM11, TMEM115, TMEM116, TMEM117,
TMEM120A, TMEM120B, TMEM121, TMEM121B, TMEM123, TMEM125, TMEM126A, TMEM126B, TMEM127, TMEM128, TMEM129, TMEM130, TMEM131, TMEM131L, TMEM132A, TMEM132E, TMEM134, TMEM135, TMEM138, TMEM140, TMEM141, TMEM143, TMEM144, TMEM145, TMEM147,
TMEM14A, TMEM14B, TMEM14C, TMEM150A, TMEM150C, TMEM151A, TMEM154, TMEM156, TMEM158, TMEM160, TMEM161A, TMEM161B, TMEM163, TMEM164, TMEM165, TMEM167A, TMEM167B, TMEM168, TMEM169, TMEM17, TMEM170A, TMEM170B, TMEM171, TMEM175, TMEM177,
TMEM178A, TMEM178B, TMEM179, TMEM179B, TMEM18, TMEM181, TMEM182, TMEM183A, TMEM184A, TMEM184B, TMEM184C, TMEM185A, TMEM185B, TMEM186, TMEM187, TMEM191B, TMEM191C, TMEM192, TMEM198, TMEM200A, TMEM200B, TMEM201, TMEM203, TMEM204, TMEM208,
TMEM209, TMEM210, TMEM212, TMEM214, TMEM216, TMEM217, TMEM218, TMEM219, TMEM220, TMEM222, TMEM223, TMEM229A, TMEM229B, TMEM230, TMEM231, TMEM232, TMEM234, TMEM237, TMEM238L, TMEM240, TMEM242, TMEM243, TMEM245, TMEM248, TMEM25,
TMEM250, TMEM253, TMEM254, TMEM256, TMEM256-PLSCR3, TMEM258, TMEM259, TMEM260, TMEM263, TMEM266, TMEM267, TMEM268, TMEM272, TMEM33, TMEM35B, TMEM37, TMEM38A, TMEM38B, TMEM39A, TMEM39B, TMEM41A, TMEM41B, TMEM42, TMEM43, TMEM44,
TMEM45A, TMEM45B, TMEM50A, TMEM50B, TMEM51, TMEM52, TMEM54, TMEM59, TMEM59L, TMEM60, TMEM61, TMEM62, TMEM63A, TMEM63B, TMEM63C, TMEM64, TMEM65, TMEM67, TMEM68, TMEM69, TMEM70, TMEM72, TMEM74, TMEM74B, TMEM79,
TMEM80, TMEM82, TMEM86A, TMEM87A, TMEM87B, TMEM8B, TMEM9, TMEM91, TMEM94, TMEM95, TMEM97, TMEM98, TMEM9B, TMF1, TMIE, TMOD1, TMOD2, TMOD3, TMPO, TMPPE, TMPRSS11E, TMPRSS11F, TMPRSS13, TMPRSS2, TMPRSS3,
TMPRSS4, TMSB10, TMSB15A, TMSB15B, TMSB4X, TMSB4Y, TMT1A, TMTC1, TMTC2, TMTC3, TMTC4, TMUB1, TMUB2, TMX1, TMX2, TMX3, TMX4, TNC, TNFAIP1, TNFAIP2, TNFAIP3, TNFAIP8, TNFRSF10A, TNFRSF10B, TNFRSF10C,
TNFRSF11A, TNFRSF11B, TNFRSF13C, TNFRSF14, TNFRSF18, TNFRSF19, TNFRSF1B, TNFRSF21, TNFRSF25, TNFRSF8, TNFRSF9, TNFSF10, TNFSF11, TNFSF12, TNFSF13, TNFSF18, TNIK, TNIP1, TNIP2, TNK1, TNK2, TNKS, TNKS2, TNNC1, TNNC2,
TNNI3K, TNNT1, TNNT2, TNPO1, TNPO2, TNPO3, TNR, TNRC18, TNRC6A, TNRC6B, TNRC6C, TNS1, TNS2, TNS3, TOB1, TOB2, TOE1, TOGARAM1, TOGARAM2, TOLLIP, TOM1, TOM1L1, TOMM20, TOMM20L, TOMM22,
TOMM34, TOMM40, TOMM40L, TOMM5, TOMM6, TOMM7, TOMM70, TONSL, TOP1, TOP1MT, TOP2A, TOP2B, TOP3A, TOP3B, TOP6BL, TOPBP1, TOPORS, TOR1A, TOR1AIP1, TOR1AIP2, TOR1B, TOR2A, TOR3A, TOX, TOX2,
TOX3, TOX4, TP53, TP53BP1, TP53BP2, TP53I11, TP53I13, TP53I3, TP53INP1, TP53INP2, TP53RK, TP53TG5, TP73, TPBGL, TPCN1, TPCN2, TPD52, TPD52L1, TPD52L2, TPGS1, TPGS2, TPH2, TPI1, TPK1, TPM1,
TPM2, TPM3, TPM4, TPMT, TPP1, TPP2, TPPP, TPR, TPRA1, TPRG1, TPRG1L, TPRKB, TPRN, TPST1, TPST2, TPT1, TPX2, TRA2A, TRA2B, TRABD, TRABD2A, TRABD2B, TRADD, TRAF1, TRAF2,
TRAF3, TRAF3IP2, TRAF4, TRAF5, TRAF6, TRAF7, TRAFD1, TRAIP, TRAJ38, TRAJ59, TRAK1, TRAK2, TRAM1, TRAM2, TRANK1, TRAP1, TRAPPC10, TRAPPC11, TRAPPC12, TRAPPC13, TRAPPC14, TRAPPC2, TRAPPC2B, TRAPPC3, TRAPPC4,
TRAPPC5, TRAPPC6A, TRAPPC6B, TRAPPC8, TRAPPC9, TRAV10, TRAV12-1, TRAV13-1, TRAV13-2, TRAV18, TRAV2, TRAV24, TRAV36DV7, TRAV41, TRAV5, TRAV6, TRAV8-3, TRAV8-6, TRBJ2-5, TRBJ2-6, TRBJ2-7, TRBV13, TRBV14, TRBV30, TRBV7-9,
TRDMT1, TRERF1, TREX1, TREX2, TRGJ1, TRGJP, TRGV1, TRGV11, TRGV2, TRGV4, TRGV9, TRHDE, TRIAP1, TRIB1, TRIB2, TRIB3, TRIM11, TRIM13, TRIM14, TRIM15, TRIM16, TRIM16L, TRIM2, TRIM21, TRIM23,
TRIM24, TRIM25, TRIM26, TRIM27, TRIM28, TRIM29, TRIM3, TRIM32, TRIM33, TRIM35, TRIM36, TRIM37, TRIM39, TRIM4, TRIM41, TRIM44, TRIM45, TRIM46, TRIM47, TRIM49D1, TRIM52, TRIM56, TRIM59, TRIM62, TRIM65,
TRIM67, TRIM68, TRIM69, TRIM7, TRIM71, TRIM8, TRIM9, TRIML1, TRIO, TRIOBP, TRIP10, TRIP11, TRIP12, TRIP13, TRIP4, TRIP6, TRIQK, TRIR, TRIT1, TRMO, TRMT1, TRMT10A, TRMT10B, TRMT10C, TRMT11,
TRMT112, TRMT13, TRMT1L, TRMT2A, TRMT2B, TRMT44, TRMT5, TRMT6, TRMT61A, TRMT61B, TRMU, TRNAU1AP, TRNP1, TRNT1, TROAP, TRPC1, TRPC4AP, TRPM2, TRPM3, TRPM4, TRPM6, TRPM7, TRPM8, TRPS1, TRPT1,
TRPV3, TRPV4, TRPV6, TRUB1, TRUB2, TSACC, TSC1, TSC2, TSC22D1, TSC22D2, TSC22D3, TSC22D4, TSEN15, TSEN2, TSEN34, TSEN54, TSFM, TSG101, TSGA10, TSHR, TSHZ1, TSHZ2, TSHZ3, TSKU, TSLIG1,
TSLIG2, TSLIG3A, TSLIG3B, TSLIG3C, TSN, TSNARE1, TSNAX, TSNAX-DISC1, TSNAXIP1, TSPAN1, TSPAN10, TSPAN11, TSPAN12, TSPAN13, TSPAN14, TSPAN15, TSPAN17, TSPAN18, TSPAN19, TSPAN2, TSPAN3, TSPAN31, TSPAN33, TSPAN4, TSPAN5,
TSPAN6, TSPAN7, TSPAN8, TSPAN9, TSPEAR, TSPO, TSPYL1, TSR1, TSR2, TSR3, TSSC4, TSSK3, TSSK6, TST, TSTD1, TSTD2, TSTD3P, TTBK1, TTBK2, TTC1, TTC12, TTC13, TTC14, TTC16, TTC17,
TTC19, TTC21A, TTC21B, TTC23, TTC23L, TTC24, TTC27, TTC28, TTC3, TTC31, TTC32, TTC33, TTC38, TTC39A, TTC39B, TTC39C, TTC4, TTC5, TTC6, TTC7A, TTC7B, TTC8, TTC9, TTC9C, TTF1,
TTF2, TTI1, TTI2, TTK, TTL, TTLL1, TTLL10, TTLL11, TTLL12, TTLL13, TTLL3, TTLL4, TTLL5, TTLL6, TTLL7, TTLL9, TTPA, TTPAL, TTR, TTYH2, TUB, TUBA1A, TUBA1B, TUBA1C, TUBA3D,
TUBA4A, TUBA8, TUBB, TUBB2B, TUBB4A, TUBB4B, TUBB6, TUBB8, TUBD1, TUBE1, TUBG1, TUBG2, TUBGCP2, TUBGCP3, TUBGCP4, TUBGCP5, TUBGCP6, TUFM, TUFT1, TULP3, TULP4, TUNAR, TUSC1, TUSC2, TUSC3,
TUT1, TUT4, TUT7, TVP23B, TVP23C, TWF1, TWF2, TWIST1, TWNK, TWSG1, TXK, TXLNA, TXLNB, TXLNG, TXN, TXN2, TXNDC11, TXNDC12, TXNDC15, TXNDC16, TXNDC17, TXNDC9, TXNIP, TXNL1, TXNL4A,
TXNL4B, TXNRD1, TXNRD2, TXNRD3, TYMP, TYMS, TYRO3, TYRP1, TYSND1, TYW1, TYW1B, TYW2, TYW3, TYW5, TZMP1, U2AF1, U2AF1L4, U2AF2, U2SURP, UACA, UAP1, UAP1L1, UBA1, UBA2, UBA3,
UBA5, UBA52, UBA6, UBAC1, UBAC2, UBALD1, UBALD2, UBAP1, UBAP2, UBAP2L, UBASH3B, UBB, UBC, UBE2A, UBE2B, UBE2C, UBE2D1, UBE2D2, UBE2D3, UBE2D4, UBE2E1, UBE2E2, UBE2E3, UBE2F, UBE2F-SCLY,
UBE2G1, UBE2G2, UBE2H, UBE2I, UBE2J1, UBE2J2, UBE2K, UBE2L3, UBE2L5, UBE2L6, UBE2M, UBE2N, UBE2O, UBE2Q1, UBE2Q2, UBE2Q2P16, UBE2R2, UBE2S, UBE2T, UBE2V1, UBE2V2, UBE2W, UBE2Z, UBE3A, UBE3B,
UBE3C, UBE3D, UBE4A, UBE4B, UBFD1, UBIAD1, UBL3, UBL4A, UBL5, UBL7, UBLCP1, UBN1, UBN2, UBOX5, UBP1, UBQLN1, UBQLN2, UBQLN4, UBR1, UBR2, UBR3, UBR4, UBR5, UBR7, UBTD1,
UBTD2, UBTF, UBXN1, UBXN11, UBXN2A, UBXN2B, UBXN4, UBXN6, UBXN7, UBXN8, UCHL3, UCHL5, UCK1, UCK2, UCKL1, UCP1, UCP2, UEVLD, UFC1, UFD1, UFL1, UFM1, UFSP1, UFSP2, UGCG,
UGDH, UGGT1, UGGT2, UGP2, UGT2B10, UGT2B11, UGT2B15, UGT2B28, UGT2B4, UGT2B7, UGT8, UHMK1, UHRF2, UIMC1, ULBP1, ULBP2, ULK1, ULK2, ULK3, ULK4, UMAD1, UMODL1, UMPS, UNC119, UNC119B,
UNC13A, UNC13B, UNC13D, UNC45A, UNC50, UNC5A, UNC5B, UNC5C, UNC5CL, UNC79, UNC80, UNC93B1, UNG, UNK, UNKL, UPF1, UPF2, UPF3B, UPK3A, UPK3BL1, UPP1, UPRT, UQCC1, UQCC2, UQCC3,
UQCC4, UQCC5, UQCC6, UQCR10, UQCR11, UQCRB, UQCRC1, UQCRC2, UQCRH, UQCRQ, URB1, URB2, URGCP, URI1, URM1, UROD, UROS, USB1, USE1, USF1, USF2, USF3, USH1C, USH1G, USHBP1,
USO1, USP1, USP10, USP11, USP12, USP13, USP14, USP15, USP16, USP17L18, USP17L23, USP17L24, USP18, USP19, USP2, USP20, USP21, USP22, USP24, USP25, USP28, USP3, USP30, USP31, USP32,
USP33, USP34, USP35, USP36, USP37, USP38, USP39, USP4, USP40, USP42, USP43, USP44, USP45, USP46, USP47, USP48, USP49, USP5, USP53, USP54, USP6NL, USP7, USP8, USP9X, USP9Y,
USPL1, UST, UTP11, UTP14A, UTP14C, UTP15, UTP18, UTP20, UTP23, UTP25, UTP3, UTP4, UTP6, UTRN, UTS2B, UTY, UVRAG, UVSSA, UXS1, UXT, VAC14, VAMP1, VAMP2, VAMP3, VAMP4,
VAMP7, VAMP8, VANGL1, VAPA, VAPB, VARS1, VARS2, VASH1, VASH2, VASN, VASP, VAT1, VAV1, VAV2, VAV3, VAX1, VAX2, VCF1, VCF2, VCL, VCP, VCPIP1, VCPKMT, VDAC1, VDAC2,
VDAC3, VDR, VEGFA, VEGFB, VEGFC, VEPH1, VEZF1, VEZT, VGF, VGLL4, VHL, VILL, VIM, VIPAS39, VIPR1, VIPR2, VIRMA, VKORC1, VKORC1L1, VLDLR, VMA12, VMA21, VMA22, VMAC, VMP1,
VN1R2, VNN2, VNN3P, VOPP1, VPS11, VPS13A, VPS13B, VPS13C, VPS13D, VPS16, VPS18, VPS25, VPS26A, VPS26B, VPS26C, VPS28, VPS29, VPS33A, VPS33B, VPS35, VPS35L, VPS36, VPS37A, VPS37B, VPS37C,
VPS37D, VPS39, VPS41, VPS45, VPS4A, VPS4B, VPS50, VPS51, VPS52, VPS53, VPS54, VPS72, VPS8, VPS9D1, VRK1, VRK2, VRK3, VRTN, VSIG10, VSIG10L, VSIG8, VSIR, VSTM2A, VSTM2L, VSTM4,
VSTM5, VTA1, VTI1A, VTI1B, VTN, VWA1, VWA2, VWA3A, VWA3B, VWA8, VWC2L, VWCE, VWDE, WAC, WAPL, WARS1, WARS2, WAS, WASF1, WASF2, WASF3, WASHC2A, WASHC2C, WASHC3, WASHC4,
WASHC5, WASL, WBP1, WBP11, WBP1L, WBP2, WBP2NL, WBP4, WDCP, WDFY1, WDFY2, WDFY3, WDFY4, WDHD1, WDPCP, WDR1, WDR11, WDR12, WDR13, WDR17, WDR18, WDR19, WDR20, WDR24, WDR25,
WDR26, WDR27, WDR3, WDR31, WDR33, WDR35, WDR36, WDR37, WDR38, WDR4, WDR41, WDR43, WDR44, WDR45, WDR45B, WDR46, WDR47, WDR48, WDR5, WDR53, WDR54, WDR55, WDR59, WDR5B, WDR6,
WDR62, WDR7, WDR70, WDR73, WDR74, WDR75, WDR76, WDR77, WDR81, WDR82, WDR83, WDR83OS, WDR87, WDR89, WDR90, WDR91, WDR93, WDR97, WDSUB1, WDTC1, WEE1, WFDC2, WFDC3, WFS1, WHR1,
WHRN, WIF1, WIPF2, WIPF3, WIPI1, WIPI2, WIZ, WLS, WNK1, WNK2, WNK3, WNT1, WNT10A, WNT10B, WNT11, WNT16, WNT2, WNT2B, WNT4, WNT5A, WNT5B, WNT7A, WNT9A, WRAP53, WRAP73,
WRNIP1, WSB1, WSB2, WSCD1, WSCD2, WTAP, WTIP, WWC1, WWC2, WWC3, WWOX, WWP1, WWP2, WWTR1, XAB2, XBP1, XCR1, XDH, XKR5, XKR6, XKR9, XKRX, XPA, XPC, XPNPEP1,
XPNPEP3, XPO1, XPO4, XPO5, XPO6, XPO7, XPOT, XPR1, XRCC1, XRCC2, XRCC3, XRCC4, XRCC5, XRCC6, XRN1, XRN2, XRRA1, XTBD1, XXYLT1, XYLB, XYLT2, YAE1, YAF2, YAP1, YARS1,
YARS2, YBEY, YBX1, YBX2, YBX3, YDJC, YEATS2, YEATS4, YES1, YIF1A, YIF1B, YIPF1, YIPF2, YIPF3, YIPF4, YIPF5, YIPF6, YIPF7, YJU2, YJU2B, YKT6, YLPM1, YME1L1, YOD1, YPEL1,
YPEL2, YPEL3, YPEL5, YRDC, YTHDC1, YTHDC2, YTHDF1, YTHDF2, YTHDF3, YWHAB, YWHAE, YWHAG, YWHAH, YWHAQ, YWHAZ, YY1, YY1AP1, ZAR1, ZAR1L, ZBBX, ZBED1, ZBED11, ZBED3, ZBED4, ZBED5,
ZBED6, ZBED8, ZBED8L, ZBTB1, ZBTB10, ZBTB11, ZBTB12, ZBTB14, ZBTB16, ZBTB17, ZBTB18, ZBTB2, ZBTB20, ZBTB21, ZBTB22, ZBTB24, ZBTB25, ZBTB26, ZBTB3, ZBTB32, ZBTB33, ZBTB34, ZBTB35, ZBTB37, ZBTB38,
ZBTB39, ZBTB4, ZBTB40, ZBTB41, ZBTB42, ZBTB43, ZBTB44, ZBTB45, ZBTB46, ZBTB48, ZBTB49, ZBTB5, ZBTB6, ZBTB7A, ZBTB7B, ZBTB7C, ZBTB8B, ZBTB9, ZC2HC1A, ZC2HC1C, ZC3H10, ZC3H11A, ZC3H12A, ZC3H12C, ZC3H13,
ZC3H14, ZC3H15, ZC3H18, ZC3H3, ZC3H4, ZC3H6, ZC3H7A, ZC3H7B, ZC3H8, ZC3HAV1, ZC3HAV1L, ZC3HC1, ZCCHC12, ZCCHC14, ZCCHC17, ZCCHC18, ZCCHC2, ZCCHC24, ZCCHC4, ZCCHC7, ZCCHC8, ZCCHC9, ZCRB1, ZCWPW1, ZCWPW2,
ZDBF2, ZDHHC1, ZDHHC11, ZDHHC12, ZDHHC13, ZDHHC14, ZDHHC16, ZDHHC17, ZDHHC18, ZDHHC2, ZDHHC20, ZDHHC21, ZDHHC22, ZDHHC23, ZDHHC24, ZDHHC3, ZDHHC4, ZDHHC5, ZDHHC6, ZDHHC8, ZEB1, ZEB2, ZER1, ZFAND1, ZFAND2A,
ZFAND2B, ZFAND3, ZFAND4, ZFAND5, ZFAND6, ZFAT, ZFC3H1, ZFHX2, ZFHX3, ZFHX4, ZFP1, ZFP14, ZFP2, ZFP28, ZFP3, ZFP30, ZFP36L1, ZFP36L2, ZFP37, ZFP41, ZFP62, ZFP64, ZFP69B, ZFP82, ZFP90,
ZFP91, ZFP91-CNTF, ZFPL1, ZFPM1, ZFPM2, ZFR, ZFTA, ZFTRAF1, ZFX, ZFY, ZFYVE1, ZFYVE16, ZFYVE19, ZFYVE21, ZFYVE26, ZFYVE27, ZFYVE28, ZFYVE9, ZG16B, ZGPAT, ZGRF1, ZHX1, ZHX1-C8orf76, ZHX2, ZHX3,
ZIC2, ZIC3, ZIK1, ZKSCAN1, ZKSCAN2, ZKSCAN3, ZKSCAN4, ZKSCAN5, ZKSCAN7, ZKSCAN8, ZMAT1, ZMAT2, ZMAT3, ZMAT4, ZMAT5, ZMIZ1, ZMIZ2, ZMPSTE24, ZMYM1, ZMYM2, ZMYM3, ZMYM4, ZMYM5, ZMYM6, ZMYND10,
ZMYND11, ZMYND12, ZMYND15, ZMYND19, ZMYND8, ZNF10, ZNF106, ZNF107, ZNF112, ZNF114, ZNF117, ZNF12, ZNF121, ZNF132, ZNF133, ZNF134, ZNF135, ZNF136, ZNF138, ZNF14, ZNF140, ZNF141, ZNF142, ZNF143, ZNF146,
ZNF148, ZNF155, ZNF16, ZNF160, ZNF165, ZNF169, ZNF17, ZNF174, ZNF175, ZNF177, ZNF18, ZNF180, ZNF181, ZNF182, ZNF184, ZNF185, ZNF189, ZNF19, ZNF195, ZNF197, ZNF2, ZNF20, ZNF200, ZNF202, ZNF205,
ZNF207, ZNF211, ZNF212, ZNF213, ZNF214, ZNF217, ZNF219, ZNF22, ZNF221, ZNF222, ZNF223, ZNF224, ZNF225, ZNF226, ZNF227, ZNF229, ZNF23, ZNF230, ZNF232, ZNF233, ZNF234, ZNF235, ZNF236, ZNF239, ZNF24,
ZNF248, ZNF25, ZNF250, ZNF251, ZNF253, ZNF254, ZNF256, ZNF26, ZNF260, ZNF263, ZNF264, ZNF266, ZNF267, ZNF268, ZNF273, ZNF274, ZNF275, ZNF276, ZNF277, ZNF28, ZNF280B, ZNF280C, ZNF280D, ZNF281, ZNF282,
ZNF283, ZNF284, ZNF285, ZNF286A, ZNF286B, ZNF287, ZNF292, ZNF296, ZNF3, ZNF30, ZNF300, ZNF302, ZNF304, ZNF311, ZNF316, ZNF317, ZNF318, ZNF319, ZNF32, ZNF320, ZNF321P, ZNF322, ZNF324, ZNF324B, ZNF326,
ZNF329, ZNF331, ZNF333, ZNF334, ZNF337, ZNF33A, ZNF33B, ZNF34, ZNF341, ZNF343, ZNF345, ZNF346, ZNF347, ZNF35, ZNF350, ZNF354A, ZNF354B, ZNF354C, ZNF358, ZNF362, ZNF365, ZNF367, ZNF37A, ZNF382, ZNF383,
ZNF384, ZNF385A, ZNF385B, ZNF391, ZNF394, ZNF395, ZNF396, ZNF397, ZNF398, ZNF404, ZNF407, ZNF408, ZNF41, ZNF410, ZNF414, ZNF415, ZNF416, ZNF417, ZNF418, ZNF419, ZNF420, ZNF423, ZNF425, ZNF426, ZNF428,
ZNF43, ZNF431, ZNF432, ZNF433, ZNF436, ZNF438, ZNF439, ZNF44, ZNF440, ZNF441, ZNF443, ZNF444, ZNF445, ZNF446, ZNF449, ZNF45, ZNF451, ZNF460, ZNF461, ZNF462, ZNF467, ZNF468, ZNF470, ZNF471, ZNF473,
ZNF48, ZNF480, ZNF483, ZNF484, ZNF485, ZNF487, ZNF488, ZNF490, ZNF491, ZNF492, ZNF496, ZNF497, ZNF500, ZNF501, ZNF502, ZNF503, ZNF506, ZNF507, ZNF510, ZNF511, ZNF511-PRAP1, ZNF512, ZNF512B, ZNF513, ZNF514,
ZNF517, ZNF518A, ZNF518B, ZNF521, ZNF524, ZNF525, ZNF526, ZNF527, ZNF528, ZNF529, ZNF530, ZNF532, ZNF536, ZNF540, ZNF543, ZNF544, ZNF546, ZNF547, ZNF548, ZNF549, ZNF550, ZNF551, ZNF552, ZNF554, ZNF555,
ZNF556, ZNF558, ZNF559, ZNF560, ZNF561, ZNF562, ZNF563, ZNF564, ZNF565, ZNF566, ZNF567, ZNF568, ZNF569, ZNF57, ZNF570, ZNF571, ZNF572, ZNF573, ZNF574, ZNF575, ZNF576, ZNF579, ZNF580, ZNF581, ZNF582,
ZNF583, ZNF584, ZNF585A, ZNF585B, ZNF586, ZNF587, ZNF587B, ZNF589, ZNF592, ZNF593, ZNF594, ZNF595, ZNF596, ZNF598, ZNF599, ZNF600, ZNF605, ZNF606, ZNF607, ZNF608, ZNF609, ZNF610, ZNF611, ZNF613, ZNF614,
ZNF615, ZNF616, ZNF618, ZNF619, ZNF620, ZNF621, ZNF622, ZNF623, ZNF624, ZNF625, ZNF625-ZNF20, ZNF627, ZNF628, ZNF629, ZNF638, ZNF639, ZNF641, ZNF644, ZNF646, ZNF649, ZNF652, ZNF653, ZNF654, ZNF658, ZNF660,
ZNF662, ZNF664, ZNF665, ZNF667, ZNF668, ZNF669, ZNF670, ZNF670-ZNF695, ZNF671, ZNF672, ZNF674, ZNF675, ZNF677, ZNF680, ZNF681, ZNF682, ZNF683, ZNF684, ZNF687, ZNF688, ZNF689, ZNF69, ZNF691, ZNF692, ZNF695,
ZNF696, ZNF697, ZNF699, ZNF7, ZNF70, ZNF700, ZNF701, ZNF703, ZNF704, ZNF705A, ZNF706, ZNF707, ZNF708, ZNF709, ZNF71, ZNF710, ZNF713, ZNF717, ZNF718, ZNF721, ZNF724, ZNF736, ZNF737, ZNF738, ZNF74,
ZNF740, ZNF746, ZNF747, ZNF749, ZNF750, ZNF75A, ZNF75D, ZNF76, ZNF761, ZNF763, ZNF764, ZNF765, ZNF766, ZNF768, ZNF77, ZNF770, ZNF771, ZNF772, ZNF773, ZNF774, ZNF775, ZNF776, ZNF778, ZNF780A, ZNF780B,
ZNF781, ZNF782, ZNF783, ZNF784, ZNF785, ZNF786, ZNF787, ZNF789, ZNF79, ZNF790, ZNF791, ZNF792, ZNF793, ZNF799, ZNF8, ZNF800, ZNF804B, ZNF805, ZNF808, ZNF81, ZNF813, ZNF814, ZNF816, ZNF821, ZNF823,
ZNF827, ZNF829, ZNF83, ZNF830, ZNF835, ZNF836, ZNF837, ZNF839, ZNF84, ZNF841, ZNF843, ZNF844, ZNF845, ZNF846, ZNF850, ZNF852, ZNF860, ZNF862, ZNF865, ZNF875, ZNF879, ZNF880, ZNF888, ZNF891, ZNF90,
ZNF91, ZNF92, ZNFX1, ZNG1B, ZNG1C, ZNG1E, ZNHIT1, ZNHIT2, ZNHIT3, ZNHIT6, ZNRD2, ZNRF1, ZNRF2, ZNRF3, ZP1, ZP3, ZPBP, ZPR1, ZRANB2, ZRANB3, ZRSR2, ZSCAN1, ZSCAN10, ZSCAN16, ZSCAN18,
ZSCAN2, ZSCAN20, ZSCAN21, ZSCAN22, ZSCAN23, ZSCAN25, ZSCAN26, ZSCAN29, ZSCAN30, ZSCAN31, ZSCAN32, ZSCAN5A, ZSCAN9, ZSWIM3, ZSWIM4, ZSWIM5, ZSWIM6, ZSWIM7, ZSWIM8, ZSWIM9, ZUP1, ZW10, ZWILCH, ZWINT, ZXDC,
ZYG11A, ZYG11B, ZYX, ZZEF1, ZZZ3
